Organism: Homo sapiens
Source: GenCC gene-disease validity submissions

Genes (1):
- ALG9 (ALG9 alpha-1,2-mannosyltransferase): definitive (autosomal dominant, ClinGen) PMID:31395617 PMID:37761895; strong (autosomal dominant, PanelApp Australia) PMID:31395617 PMID:32398770

Disease: ALG9-associated autosomal dominant polycystic kidney disease
Identifier: MONDO:0700000
